Transcription factor: FOS (Fos proto-oncogene, AP-1 transcription factor subunit)
Species: Homo sapiens
Database: ChEA3 tissue library, fibroblast
Content: genes co-expressed with the factor in samples of this tissue

Co-expressed genes (300):
EGR1, FOSB, ZFP36, TBL1XR1, DPYSL2, CSNK1A1, BICC1, RP11-9D8.1, FNIP1, EEF1A1P2, RAP2B, ZDHHC8BP, RP11-111F16.2, EEF1GP1, TAPBP, SFTPB, PPP1CB, ARID5B, NR4A1, CHP1, CIROZ, RP11-288E14.2, MARCKS, GGT6, LYL1,
CTTN, EEF1A1P25, TLK1, RPS16P9, NR1I3, RUNX1T1, STAT2, CFAP97D1, PTEN, LRTM1, RPL7P33, IFITM2, CX3CL1, EEF1A1P36, C6orf62, PDXDC2P, RPL3P9, RP11-778D9.4, TOB1, DMBT1L1, MIER1, RP11-278L15.6, RP11-407P2.1, SAR1A, PTPN7,
RP11-362F19.2, AC006386.1, AC012005.1, GAPDHP74, SEC22B, CAPZA1, RP11-64K7.1, EIF2S3, PIP4K2A, JAK3, ARRDC3, RPL3P12, KCNC2, FAM114A1, SPCS2P4, MDS2, RP11-234B24.6, NBPF17P, PRXL2C, RP5-988G15.1, TSPYL1, TRPV3, RPL21P127, SLIRP-OT1, LUM,
ZFP36L2, NOS2P3, EEF1A1P8, MITF, PDS5B, RP11-85G20.2, PSME2P2, CLMN, TRA2A, AC018738.2, RPL7P56, AEBP2, AC067945.3, PHACTR1, SRSF6, ANXA2P1, PCDHGA8, ZC3H11B, FTLP5, PRSS40A, LSM12, MZB1, RERG, GLRXP3, FTLP2,
RPL21P129, RPL36AP15, RP11-74M13.4, RP11-254A17.1, TBX15, DGKB, RPS18P13, AGXT, RP11-247I13.3, TOR1AIP2, PSG10P, MIDEAS, RPL3P6, IARS2P1, N4BP2L2, CLEC7A, HSP90AA6P, RP11-73B8.1, NLRP12, AC079834.1, RPL3P10, URGCP-MRPS24, AC156455.2, SLC25A5P1, RPL3P8,
CACUL1, IYD, AP002962.1, RSPH10B, RSPH10B2, RPL7P50, HYAL4, SLC24A2, RPL7P8, JUNB, DCUN1D4, RBMS3, EEF1A1P34, BOLL, FKBP1C, SLC14A2, GAPDHP2, WBP2NL, RP11-466F5.6, EEF1A1P26, GAPDHP71, MKRN9P, LILRB5, ARHGAP15, CXCL16,
RPL3P5, RPS3AP47, CYP2B7P, BNC2, RPL5P8, SLC47A2, ETV6, ANKRD10, MORF4L1, B2M, RPL7P61, TASL, EEF1AKMT3, PAN3, ERO1A, PDE6A, THUMPD1, LILRB1, NFKBIZ, CEACAM22P, RPL21P111, RP11-267J23.1, CFAP69, SERPINA10, CTD-2158P22.1,
FUT6, NDUFV2P1, PINLYP, PPP2R5C, TCF23, VWA5B1, RP11-484L7.2, OTUD6A, CLEC4C, PRRG4, RP11-16F15.2, RP11-169K16.8, HES1, SNX5P1, LDHAL6CP, RPL21P7, TSPAN31, SLC30A2, RPL5P1, WNT9B, PLA2G2D, FMO5, LILRA6, RP11-371A22.1, STRN3,
TRAPPC3L, FTL, CD300LG, ANKLE1, LCLAT1, C2orf81, CFAP221, CFAP107, RP11-85G20.1, TNFSF14, CCL22, RP11-611O2.3, RP11-100N21.1, SDR42E1, STRC, POTEH, NUDT19, ATP6V0D2, SOX7, RPL7P12, RP5-1000K24.2, CASP1, FABP2, IAH1, NBPF2P,
TMIGD2, CAGE1, SLC22A11, GNG7, CD163, RPSAP53, RP11-809N15.3, ANKRD45, EYS, TRAPPC2, HSPB3, FTLP14, CYP46A1, RP11-57G10.1, PSMB9, ATP1B4, SEC14L4, IQCF3, NACA3P, C4BPB, NFIA, CRTAM, RP11-307A17.2, PTCHD1, DUSP1,
IFITM3, C2, RP11-378G13.2, TMEM239, YWHAQP5, RWDD2B, ZNF662, EXOC3L2, AK9, BMP8B, DNAJC3, APOC1P1, CTD-2547L16.3, CTD-2542C24.2, SMPD4P1, TMEM105, NBPF14, RP11-330L19.2, RPL12P27, SPATA6L, FAM153B, LILRA2, RPL21P2, FAM47E, RPL7P51,
SHH, RP11-153M7.3, MRPS36P1, IL23R, JUND, STK32A, RP11-400K9.1, NR4A2, TMPRSS13, REPS2, ZFX, DISP2, PCNP, METTL21EP, RAB33B, ADH4, AC007325.1, RPL23AP74, ESR2, RNF217, TXLNA, ZNF345, SLC30A4, COL28A1, SGSM1
